microRNA set: polysome (GO:0005844)
Species: Homo sapiens
Database: miEAA, GO Annotations indirect mature

microRNAs (904):
hsa-miR-4252, hsa-miR-202-3p, hsa-miR-3196, hsa-miR-1321, hsa-miR-3611, hsa-miR-4436b-3p, hsa-miR-6500-5p, hsa-miR-4728-5p, hsa-miR-7150, hsa-miR-15a-5p, hsa-miR-31-5p, hsa-miR-3125, hsa-miR-4740-5p, hsa-miR-6792-5p, hsa-miR-1252-5p, hsa-miR-1225-3p, hsa-miR-3680-5p, hsa-miR-3141, hsa-miR-6742-3p, hsa-miR-4795-5p, hsa-miR-4719, hsa-miR-3919, hsa-miR-193b-3p, hsa-miR-383-3p, hsa-miR-302a-3p,
hsa-miR-544b, hsa-miR-4662a-3p, hsa-miR-548aw, hsa-miR-3158-5p, hsa-miR-200a-3p, hsa-miR-96-5p, hsa-miR-196b-3p, hsa-miR-6894-5p, hsa-miR-3691-3p, hsa-miR-576-5p, hsa-miR-15b-5p, hsa-miR-3942-5p, hsa-miR-190a-3p, hsa-miR-4699-3p, hsa-miR-20a-5p, hsa-miR-649, hsa-miR-892b, hsa-miR-1343-3p, hsa-miR-539-5p, hsa-miR-218-5p, hsa-miR-766-3p, hsa-miR-4795-3p, hsa-miR-548c-3p, hsa-miR-4700-5p, hsa-miR-4703-5p,
hsa-miR-4308, hsa-miR-1226-5p, hsa-let-7e-5p, hsa-miR-3680-3p, hsa-miR-519b-5p, hsa-miR-6089, hsa-miR-6754-5p, hsa-miR-302e, hsa-miR-520c-5p, hsa-miR-223-5p, hsa-miR-875-3p, hsa-miR-6804-5p, hsa-miR-4756-5p, hsa-miR-4763-3p, hsa-miR-6890-3p, hsa-miR-3156-5p, hsa-miR-6805-5p, hsa-miR-19a-3p, hsa-miR-2681-5p, hsa-miR-892c-5p, hsa-miR-548ah-5p, hsa-miR-194-5p, hsa-miR-608, hsa-miR-148a-5p, hsa-miR-6873-5p,
hsa-miR-411-3p, hsa-miR-518e-5p, hsa-miR-10b-5p, hsa-miR-503-3p, hsa-miR-6793-5p, hsa-miR-6130, hsa-miR-370-5p, hsa-miR-548b-5p, hsa-miR-3065-5p, hsa-miR-329-3p, hsa-miR-4646-5p, hsa-miR-6720-5p, hsa-miR-519c-5p, hsa-miR-7161-3p, hsa-miR-130b-5p, hsa-miR-18a-3p, hsa-miR-4302, hsa-miR-4420, hsa-miR-106b-3p, hsa-miR-93-5p, hsa-miR-376c-5p, hsa-miR-5692a, hsa-miR-4328, hsa-miR-1343-5p, hsa-miR-5703,
hsa-miR-6817-3p, hsa-miR-4777-3p, hsa-miR-1260b, hsa-miR-4734, hsa-miR-523-5p, hsa-miR-3664-5p, hsa-miR-4667-5p, hsa-miR-34b-3p, hsa-let-7a-2-3p, hsa-miR-1237-5p, hsa-miR-4463, hsa-miR-134-3p, hsa-miR-485-3p, hsa-miR-7856-5p, hsa-miR-6511b-5p, hsa-miR-6754-3p, hsa-miR-6857-3p, hsa-miR-4747-5p, hsa-miR-21-5p, hsa-miR-6747-3p, hsa-miR-98-5p, hsa-miR-33a-5p, hsa-miR-208b-5p, hsa-miR-6766-5p, hsa-miR-1251-3p,
hsa-miR-548g-5p, hsa-miR-627-5p, hsa-miR-8081, hsa-miR-559, hsa-miR-6074, hsa-miR-3934-5p, hsa-miR-652-3p, hsa-miR-4533, hsa-miR-8055, hsa-miR-4664-5p, hsa-miR-520f-3p, hsa-miR-4793-3p, hsa-miR-1915-3p, hsa-miR-4714-3p, hsa-miR-7159-5p, hsa-miR-4428, hsa-miR-6868-5p, hsa-miR-1277-5p, hsa-miR-455-5p, hsa-miR-7106-5p, hsa-miR-4279, hsa-miR-520d-5p, hsa-miR-8072, hsa-miR-541-3p, hsa-miR-548o-5p,
hsa-miR-7111-5p, hsa-miR-5699-5p, hsa-miR-6510-5p, hsa-miR-137-3p, hsa-miR-545-3p, hsa-miR-3120-3p, hsa-miR-3908, hsa-miR-484, hsa-miR-609, hsa-miR-301a-3p, hsa-miR-1207-5p, hsa-miR-6782-5p, hsa-miR-181b-3p, hsa-miR-3166, hsa-miR-1193, hsa-miR-6077, hsa-miR-3197, hsa-miR-4705, hsa-miR-548ae-5p, hsa-miR-548aj-5p, hsa-miR-4678, hsa-miR-30a-5p, hsa-miR-4293, hsa-miR-3921, hsa-miR-518f-5p,
hsa-miR-3184-5p, hsa-miR-124-5p, hsa-miR-4755-5p, hsa-miR-338-5p, hsa-miR-548l, hsa-miR-4768-5p, hsa-miR-6739-5p, hsa-miR-7843-5p, hsa-miR-548x-5p, hsa-miR-519a-5p, hsa-miR-4716-3p, hsa-miR-372-3p, hsa-miR-3180-3p, hsa-miR-762, hsa-miR-590-5p, hsa-miR-7154-3p, hsa-miR-100-3p, hsa-miR-302b-3p, hsa-miR-6875-3p, hsa-let-7c-3p, hsa-miR-486-3p, hsa-miR-326, hsa-miR-6827-5p, hsa-miR-939-5p, hsa-miR-548c-5p,
hsa-miR-520d-3p, hsa-miR-646, hsa-miR-3911, hsa-miR-1298-5p, hsa-miR-7162-3p, hsa-miR-424-5p, hsa-miR-3175, hsa-miR-4711-3p, hsa-miR-466, hsa-miR-516b-3p, hsa-miR-7852-3p, hsa-miR-4779, hsa-miR-3126-5p, hsa-miR-619-5p, hsa-miR-6810-5p, hsa-miR-6830-3p, hsa-miR-6790-3p, hsa-miR-132-3p, hsa-miR-5186, hsa-miR-548aq-5p, hsa-miR-8071, hsa-miR-3139, hsa-miR-520g-3p, hsa-miR-605-3p, hsa-miR-1264,
hsa-miR-3649, hsa-miR-6880-5p, hsa-miR-4704-3p, hsa-miR-518d-5p, hsa-miR-412-3p, hsa-miR-548d-5p, hsa-miR-99a-5p, hsa-miR-4273, hsa-miR-499a-5p, hsa-miR-548ap-5p, hsa-miR-421, hsa-miR-148a-3p, hsa-miR-6125, hsa-miR-376b-5p, hsa-miR-1910-5p, hsa-miR-4260, hsa-miR-6841-3p, hsa-miR-2277-3p, hsa-miR-125a-3p, hsa-miR-6768-5p, hsa-miR-4662a-5p, hsa-miR-208b-3p, hsa-miR-641, hsa-miR-1255b-5p, hsa-miR-7515,
hsa-miR-6787-5p, hsa-miR-944, hsa-miR-6819-5p, hsa-miR-4761-5p, hsa-miR-6509-3p, hsa-miR-5698, hsa-miR-301b-3p, hsa-miR-4498, hsa-miR-26b-5p, hsa-miR-4306, hsa-miR-4725-3p, hsa-miR-103a-3p, hsa-miR-4330, hsa-miR-636, hsa-miR-6722-3p, hsa-miR-654-5p, hsa-miR-4447, hsa-miR-8063, hsa-miR-129-5p, hsa-miR-6873-3p, hsa-miR-6777-3p, hsa-miR-1245b-5p, hsa-miR-548w, hsa-miR-3148, hsa-miR-4305,
hsa-miR-548az-5p, hsa-miR-3666, hsa-miR-6885-5p, hsa-miR-520a-3p, hsa-miR-6852-5p, hsa-miR-1296-3p, hsa-miR-6506-5p, hsa-miR-4314, hsa-miR-5580-3p, hsa-miR-7-1-3p, hsa-miR-195-3p, hsa-miR-17-5p, hsa-miR-497-5p, hsa-miR-4762-3p, hsa-miR-197-3p, hsa-miR-4709-3p, hsa-miR-2467-3p, hsa-miR-2355-3p, hsa-miR-5197-3p, hsa-miR-4776-5p, hsa-miR-32-5p, hsa-miR-4766-3p, hsa-miR-6769a-5p, hsa-miR-765, hsa-miR-6825-5p,
hsa-miR-548ak, hsa-miR-5187-5p, hsa-miR-548as-5p, hsa-miR-942-5p, hsa-miR-4458, hsa-miR-3190-3p, hsa-miR-382-3p, hsa-miR-365a-3p, hsa-miR-4697-5p, hsa-miR-3918, hsa-miR-28-5p, hsa-miR-3135a, hsa-miR-6512-3p, hsa-miR-6757-5p, hsa-miR-1303, hsa-miR-941, hsa-let-7c-5p, hsa-miR-30e-5p, hsa-miR-3185, hsa-miR-4699-5p, hsa-miR-155-5p, hsa-miR-34a-5p, hsa-miR-208a-3p, hsa-miR-7162-5p, hsa-miR-6133,
hsa-miR-4736, hsa-miR-7110-5p, hsa-miR-516a-3p, hsa-miR-324-5p, hsa-miR-510-3p, hsa-miR-6777-5p, hsa-miR-4739, hsa-miR-320a-3p, hsa-miR-4766-5p, hsa-miR-153-3p, hsa-miR-7156-5p, hsa-miR-3668, hsa-miR-6721-5p, hsa-miR-4524a-3p, hsa-miR-4694-3p, hsa-miR-562, hsa-miR-6756-5p, hsa-miR-184, hsa-miR-204-5p, hsa-miR-6883-5p, hsa-miR-8080, hsa-miR-6763-5p, hsa-miR-495-3p, hsa-miR-30d-5p, hsa-miR-1301-3p,
hsa-miR-873-5p, hsa-miR-4524b-5p, hsa-miR-6765-5p, hsa-miR-6811-5p, hsa-miR-4785, hsa-miR-4659a-3p, hsa-miR-6812-5p, hsa-miR-4472, hsa-miR-548n, hsa-miR-4534, hsa-miR-6742-5p, hsa-miR-4525, hsa-miR-8485, hsa-miR-5701, hsa-miR-6732-5p, hsa-miR-501-3p, hsa-miR-548p, hsa-miR-3153, hsa-miR-6870-5p, hsa-miR-4476, hsa-miR-125b-5p, hsa-miR-5582-5p, hsa-miR-4714-5p, hsa-miR-6797-5p, hsa-miR-4271,
hsa-miR-6775-3p, hsa-miR-30b-5p, hsa-miR-583, hsa-miR-376a-3p, hsa-miR-6820-5p, hsa-miR-222-3p, hsa-miR-4480, hsa-miR-8076, hsa-miR-302c-3p, hsa-miR-6838-3p, hsa-miR-937-5p, hsa-miR-1275, hsa-miR-2110, hsa-miR-411-5p, hsa-miR-6733-5p, hsa-miR-6846-5p, hsa-miR-151a-3p, hsa-miR-302b-5p, hsa-miR-342-5p, hsa-miR-6794-5p, hsa-miR-592, hsa-miR-4717-5p, hsa-miR-152-3p, hsa-miR-4726-3p, hsa-miR-548j-5p,
hsa-miR-8064, hsa-miR-4744, hsa-miR-1301-5p, hsa-miR-6771-3p, hsa-miR-4693-3p, hsa-miR-5681a, hsa-miR-3150a-3p, hsa-miR-940, hsa-miR-337-3p, hsa-miR-4684-5p, hsa-miR-4522, hsa-miR-219a-2-3p, hsa-miR-760, hsa-miR-151a-5p, hsa-miR-2115-5p, hsa-miR-302c-5p, hsa-miR-3144-5p, hsa-let-7f-5p, hsa-miR-6816-5p, hsa-miR-6784-5p, hsa-miR-7-2-3p, hsa-miR-7114-5p, hsa-miR-4798-3p, hsa-miR-6511a-5p, hsa-miR-448,
hsa-miR-6769b-5p, hsa-miR-6165, hsa-miR-665, hsa-miR-6737-5p, hsa-miR-5685, hsa-miR-19b-3p, hsa-miR-1253, hsa-miR-7110-3p, hsa-miR-30e-3p, hsa-miR-185-5p, hsa-miR-374a-5p, hsa-miR-548k, hsa-miR-4775, hsa-miR-517-5p, hsa-miR-6511a-3p, hsa-miR-4519, hsa-miR-4510, hsa-miR-6876-5p, hsa-miR-1914-3p, hsa-miR-106a-5p, hsa-miR-671-5p, hsa-miR-504-5p, hsa-miR-6856-3p, hsa-miR-1911-5p, hsa-miR-4312,
hsa-miR-6758-5p, hsa-miR-516a-5p, hsa-miR-6807-3p, hsa-miR-4746-5p, hsa-miR-4509, hsa-miR-4690-3p, hsa-miR-4436b-5p, hsa-miR-4668-5p, hsa-miR-4492, hsa-miR-4789-3p, hsa-miR-6800-5p, hsa-miR-3135b, hsa-miR-6752-5p, hsa-miR-217-5p, hsa-miR-376c-3p, hsa-miR-6751-5p, hsa-miR-1324, hsa-miR-4651, hsa-miR-148b-3p, hsa-miR-542-3p, hsa-miR-548m, hsa-miR-3975, hsa-miR-6859-5p, hsa-miR-6856-5p, hsa-miR-4282,
hsa-miR-4668-3p, hsa-miR-149-3p, hsa-miR-6838-5p, hsa-miR-4514, hsa-miR-4524b-3p, hsa-miR-29a-3p, hsa-miR-605-5p, hsa-miR-4753-3p, hsa-miR-450b-5p, hsa-miR-4698, hsa-miR-4467, hsa-miR-2117, hsa-miR-24-3p, hsa-miR-330-3p, hsa-miR-6795-5p, hsa-miR-656-5p, hsa-miR-4784, hsa-miR-3165, hsa-miR-651-3p, hsa-miR-3646, hsa-miR-302d-5p, hsa-miR-3179, hsa-miR-6822-5p, hsa-miR-214-3p, hsa-miR-8077,
hsa-miR-5193, hsa-miR-1226-3p, hsa-miR-4803, hsa-miR-331-3p, hsa-miR-6878-5p, hsa-miR-8085, hsa-miR-6511b-3p, hsa-miR-379-3p, hsa-miR-548t-5p, hsa-miR-1298-3p, hsa-miR-6764-5p, hsa-miR-548at-5p, hsa-miR-708-5p, hsa-miR-93-3p, hsa-miR-25-3p, hsa-miR-6134, hsa-miR-22-3p, hsa-miR-423-5p, hsa-miR-5572, hsa-miR-6783-5p, hsa-miR-3960, hsa-miR-891b, hsa-miR-3189-5p, hsa-miR-3169, hsa-miR-637,
hsa-let-7g-5p, hsa-miR-3121-3p, hsa-miR-6848-5p, hsa-miR-423-3p, hsa-miR-6851-3p, hsa-miR-4433b-3p, hsa-miR-5680, hsa-miR-6832-3p, hsa-miR-449c-5p, hsa-miR-6798-5p, hsa-miR-4270, hsa-miR-140-5p, hsa-miR-146b-5p, hsa-miR-6781-3p, hsa-miR-6861-3p, hsa-miR-202-5p, hsa-miR-181b-2-3p, hsa-miR-6735-5p, hsa-miR-3940-5p, hsa-miR-658, hsa-miR-4633-3p, hsa-miR-4663, hsa-miR-3142, hsa-miR-6889-5p, hsa-miR-6747-5p,
hsa-miR-602, hsa-miR-7847-3p, hsa-miR-409-5p, hsa-miR-92b-5p, hsa-miR-6719-3p, hsa-miR-3688-3p, hsa-miR-4756-3p, hsa-miR-1252-3p, hsa-miR-3150b-3p, hsa-miR-6716-3p, hsa-miR-9-5p, hsa-miR-320c, hsa-miR-1286, hsa-miR-520c-3p, hsa-miR-6844, hsa-miR-374b-3p, hsa-miR-5007-3p, hsa-miR-10b-3p, hsa-miR-5094, hsa-miR-6803-5p, hsa-miR-503-5p, hsa-miR-6837-3p, hsa-miR-615-3p, hsa-miR-4283, hsa-miR-5688,
hsa-miR-502-3p, hsa-miR-361-5p, hsa-miR-328-5p, hsa-miR-195-5p, hsa-miR-3662, hsa-miR-548ar-5p, hsa-miR-542-5p, hsa-miR-3617-5p, hsa-miR-2278, hsa-miR-526a-5p, hsa-miR-3691-5p, hsa-miR-203a-3p, hsa-miR-744-5p, hsa-miR-6823-3p, hsa-miR-26a-5p, hsa-miR-1255a, hsa-miR-325, hsa-miR-561-3p, hsa-miR-6849-3p, hsa-miR-506-3p, hsa-miR-4507, hsa-miR-548ay-5p, hsa-miR-4295, hsa-miR-610, hsa-miR-1909-3p,
hsa-miR-16-2-3p, hsa-miR-221-3p, hsa-let-7a-3p, hsa-miR-766-5p, hsa-miR-4745-5p, hsa-miR-4722-5p, hsa-miR-148b-5p, hsa-miR-378a-3p, hsa-miR-663a, hsa-miR-6835-5p, hsa-miR-761, hsa-miR-6734-5p, hsa-miR-4474-5p, hsa-miR-4488, hsa-miR-6875-5p, hsa-miR-1291, hsa-miR-425-3p, hsa-miR-4531, hsa-miR-5192, hsa-miR-6502-5p, hsa-miR-6738-5p, hsa-miR-3116, hsa-miR-342-3p, hsa-miR-6842-5p, hsa-miR-145-3p,
hsa-miR-519d-3p, hsa-miR-6809-3p, hsa-miR-1910-3p, hsa-miR-6750-5p, hsa-miR-6836-5p, hsa-miR-4516, hsa-miR-6770-3p, hsa-miR-3689d, hsa-miR-17-3p, hsa-miR-138-5p, hsa-miR-4481, hsa-miR-628-5p, hsa-miR-215-5p, hsa-miR-4768-3p, hsa-miR-4632-5p, hsa-miR-375-3p, hsa-miR-625-5p, hsa-miR-6508-3p, hsa-miR-3924, hsa-miR-6796-5p, hsa-miR-548y, hsa-miR-141-5p, hsa-miR-548an, hsa-miR-149-5p, hsa-miR-5194,
hsa-miR-4526, hsa-miR-493-5p, hsa-miR-216a-5p, hsa-miR-128-3p, hsa-miR-10a-5p, hsa-miR-664a-3p, hsa-miR-454-3p, hsa-miR-541-5p, hsa-miR-208a-5p, hsa-miR-3620-3p, hsa-miR-370-3p, hsa-miR-5010-5p, hsa-miR-450a-2-3p, hsa-miR-6501-3p, hsa-miR-5006-3p, hsa-miR-92a-3p, hsa-miR-520h, hsa-miR-548bb-5p, hsa-miR-5093, hsa-miR-548ab, hsa-miR-4677-5p, hsa-miR-6780b-5p, hsa-miR-3910, hsa-miR-4682, hsa-miR-4518,
hsa-miR-5681b, hsa-miR-4773, hsa-miR-4690-5p, hsa-miR-4758-3p, hsa-miR-124-3p, hsa-miR-6851-5p, hsa-miR-3927-3p, hsa-miR-4644, hsa-miR-3619-5p, hsa-miR-548ad-5p, hsa-miR-3609, hsa-miR-8089, hsa-miR-548h-5p, hsa-miR-505-5p, hsa-miR-4796-3p, hsa-miR-452-3p, hsa-miR-3064-3p, hsa-miR-508-5p, hsa-miR-186-5p, hsa-miR-3664-3p, hsa-miR-122-5p, hsa-miR-1245b-3p, hsa-miR-4706, hsa-miR-6765-3p, hsa-miR-3678-3p,
hsa-miR-4777-5p, hsa-miR-154-5p, hsa-miR-20b-5p, hsa-let-7d-5p, hsa-miR-548f-5p, hsa-miR-3202, hsa-miR-5008-5p, hsa-miR-4650-3p, hsa-miR-126-5p, hsa-miR-8075, hsa-miR-3184-3p, hsa-miR-4726-5p, hsa-miR-1205, hsa-miR-4692, hsa-miR-218-1-3p, hsa-miR-4721, hsa-miR-192-5p, hsa-miR-6831-5p, hsa-miR-628-3p, hsa-let-7b-5p, hsa-miR-6124, hsa-miR-3163, hsa-miR-6127, hsa-miR-4495, hsa-miR-4422,
hsa-miR-410-3p, hsa-miR-211-5p, hsa-miR-4695-5p, hsa-miR-6887-5p, hsa-miR-3133, hsa-miR-6752-3p, hsa-miR-6781-5p, hsa-miR-6799-5p, hsa-miR-6739-3p, hsa-miR-4653-5p, hsa-miR-548au-5p, hsa-miR-328-3p, hsa-miR-500a-5p, hsa-miR-6731-5p, hsa-miR-6499-3p, hsa-miR-134-5p, hsa-miR-6129, hsa-miR-335-5p, hsa-miR-4723-5p, hsa-miR-511-5p, hsa-miR-4666a-5p, hsa-miR-4272, hsa-miR-4804-3p, hsa-miR-604, hsa-miR-7703,
hsa-miR-939-3p, hsa-miR-802, hsa-miR-3192-3p, hsa-miR-6785-5p, hsa-miR-4256, hsa-miR-506-5p, hsa-let-7g-3p, hsa-miR-548am-5p, hsa-miR-524-5p, hsa-miR-373-3p, hsa-miR-4477a, hsa-miR-187-5p, hsa-miR-487a-3p, hsa-miR-1266-5p, hsa-miR-3180, hsa-miR-16-5p, hsa-miR-8054, hsa-miR-497-3p, hsa-miR-6828-5p, hsa-miR-4500, hsa-miR-196a-5p, hsa-miR-1293, hsa-miR-302d-3p, hsa-miR-185-3p, hsa-miR-4524a-5p,
hsa-miR-3916, hsa-miR-552-3p, hsa-miR-34b-5p, hsa-miR-578, hsa-miR-1468-3p, hsa-miR-6755-3p, hsa-miR-1908-5p, hsa-miR-4433a-3p, hsa-miR-107, hsa-miR-2114-3p, hsa-miR-875-5p, hsa-miR-676-3p, hsa-miR-1227-5p, hsa-miR-548v, hsa-miR-3151-5p, hsa-miR-7113-3p, hsa-miR-6727-3p, hsa-miR-3616-3p, hsa-miR-548a-5p, hsa-miR-4263, hsa-miR-548e-5p, hsa-miR-491-3p, hsa-miR-5092, hsa-miR-513b-5p, hsa-miR-6834-5p,
hsa-miR-7845-5p, hsa-miR-4722-3p, hsa-miR-590-3p, hsa-miR-192-3p, hsa-miR-30c-5p, hsa-miR-92a-1-5p, hsa-miR-4776-3p, hsa-miR-1287-5p, hsa-miR-522-5p, hsa-miR-4665-5p, hsa-miR-6132, hsa-miR-5001-5p, hsa-miR-4772-3p, hsa-miR-92b-3p, hsa-miR-623, hsa-miR-4778-3p, hsa-let-7i-5p, hsa-miR-877-5p, hsa-miR-548i, hsa-miR-764, hsa-miR-29b-3p, hsa-miR-23a-3p, hsa-miR-4276, hsa-miR-4649-3p, hsa-miR-31-3p,
hsa-miR-212-3p, hsa-miR-5196-5p, hsa-miR-3619-3p, hsa-miR-6893-5p, hsa-miR-2682-3p, hsa-miR-1251-5p, hsa-miR-4659b-3p, hsa-miR-6895-5p, hsa-miR-196a-3p, hsa-miR-877-3p, hsa-miR-4752, hsa-let-7a-5p, hsa-miR-374a-3p, hsa-miR-34c-3p, hsa-miR-769-3p, hsa-miR-33b-5p, hsa-miR-7109-5p, hsa-miR-4468, hsa-miR-6783-3p, hsa-miR-1249-5p, hsa-miR-4441, hsa-miR-182-5p, hsa-miR-101-3p, hsa-miR-6833-3p, hsa-miR-4489,
hsa-miR-4274, hsa-miR-95-5p, hsa-miR-3660, hsa-miR-491-5p, hsa-miR-4799-5p, hsa-miR-548av-5p, hsa-miR-7702, hsa-miR-526b-3p, hsa-miR-7-5p, hsa-miR-125a-5p, hsa-miR-20a-3p, hsa-miR-4499, hsa-miR-6808-5p, hsa-miR-3192-5p, hsa-miR-1-3p, hsa-miR-505-3p, hsa-miR-6857-5p, hsa-miR-106b-5p, hsa-miR-3936, hsa-miR-5002-5p, hsa-miR-2682-5p, hsa-miR-3658, hsa-miR-130b-3p, hsa-miR-92a-2-5p, hsa-miR-362-3p,
hsa-miR-6504-3p, hsa-miR-6730-3p, hsa-miR-4749-5p, hsa-miR-6874-3p, hsa-miR-299-3p, hsa-miR-4742-5p, hsa-miR-455-3p, hsa-miR-204-3p, hsa-miR-4643, hsa-miR-130a-3p, hsa-miR-7160-5p, hsa-miR-4720-3p, hsa-miR-659-3p, hsa-miR-3613-3p, hsa-miR-6879-5p, hsa-miR-4434, hsa-miR-3973, hsa-miR-7106-3p, hsa-miR-4640-5p, hsa-miR-4266, hsa-miR-3605-3p, hsa-miR-8056, hsa-miR-3690, hsa-miR-520e-3p, hsa-miR-4753-5p,
hsa-miR-324-3p, hsa-miR-5011-5p, hsa-miR-520b-3p, hsa-miR-181a-2-3p
